microRNA set: RP11-10N23.2
Species: Homo sapiens
Database: miEAA, NPInter mature

microRNAs (1):
hsa-miR-106a-3p
